Gene list: POLR2A_MCF-7_hg19_1
Species: Homo sapiens
Database: Harmonizome dataset ENCODE Transcription Factor Binding Site Profiles
Set type: transcription factor binding site profile
Association: gene-transcription factor binding site profile associations by binding of transcription factor near transcription start site of gene in cell line
Measurement: transcription factor DNA-binding by ChIP-seq

Genes (2162):
CAMK1D, ATG3, CDKL2, ARHGEF37, CDC42SE1, INTS15, ARL17A, AMMECR1L, BMS1P4, C4orf46, CCDC107, CCDC117, CEP72, AAR2, ARHGAP10, ADRB1, ADM2, ASAP1, CCDC183, ADAP1, ABHD14A-ACY1, ABTB1, AXDND1, CDHR2, STMP1,
CDC40, ATG10, C1QL2, BMPR1B, CAMKMT, ATP5PD, BAP1, BLMH, ANXA3, BEND2, CDK13, ARMC2, FIMP1, AP4B1, AK7, ALAS1, BRAF, CD68, APOLD1, CCNF, APCDD1, C20orf96, ATXN7, C11orf96, BICDL3P,
GPRASP3, BRK1, ACTR8, ARPIN, CASP6, ALDH16A1, CAGE1, AKIP1, CD83, ANXA2R, CEP83, CEP170, CAMSAP1, CFDP1, BIRC7, C1orf115, TRMO, ANKRD26P1, C3orf38, CEP290, ATG4D, ARHGAP31, CAPS2, ARL2BP, ANGPTL5,
ABI1, ANO7, CARS1, AMPD2, ABI2, C12orf43, AMER1, CFAP77, ACO2, CENPS-CORT, ABCF3, ARL6IP1, ANKRD17, ARIH2OS, ARHGAP27, CBFB, ANKRD49, AMDHD1, ATF2, ARF5, MAIP1, CABYR, ATG7, BLVRA, CCDC92,
SHOC1, AGPS, ANKHD1-EIF4EBP3, ADISSP, CDO1, ATP2A2, ARHGAP11B, C2CD2, ACTR1B, C10orf71, CDC42EP4, BRCC3, FMC1, ANAPC13, B4GALNT1, LINC03124, QNG1, CCDC6, SHLD1, BOD1L1, BMPER, ARFGEF2, BAG3, AFF4, AKAP8,
ALG3, AVL9, CERCAM, C11orf71, ALDH3B1, ADAMTS12, ARL6IP5, ACTR5, ASCL2, REDIC1, CDC42EP2, BCAP31, CBX7, CAPN5, ATM, BBS10, ABHD8, ASAP2, ARHGEF16, ASTN1, BAZ2A, ABHD3, CHCHD2, CDS2, APBA2,
CDHR4, CCDC81, CAST, VXN, CAPN1, ASB18, ADAR, ATP6V0D1, CALHM3, CARHSP1, ALG1, CFAP36, CCDC142, CCDC97, CACHD1, DOCK8-AS1, AEBP1, CCDC59, CA5B, AEN, ANXA6, CACNG7, ANKRD26, ATP5MC2, ATN1,
ACAT1, ATP5MJ, BFAR, ARAF, CCDC14, CDK10, CCDC136, CAMTA1, C1orf52, ANKEF1, ATE1, GPAT3, ADRB2, ABCC10, ATG16L1, CEP68, CHCHD5, ACBD7, ARFIP1, BEX2, ATF7, ABHD18, ARMCX3, ACVR1B, CERS2,
AP5M1, C5orf58, ATOH7, KICS2, ARMCX1, TMEM250, ACOT8, ACTR2, ASCC3, CADM1, APLP1, ANKRD27, ACTR6, ADCY6, ATP10D, CEACAM21, ADGRV1, BTG2, ANXA2, CCDC180, ADCK1, ASH1L, KYAT3, ALOX15P1, AREL1,
CCDC24, ADAM17, ABHD17B, ANAPC16, CD44, NICOL1, CENPW, APP, CATSPER4, ARHGEF5, MICOS13, BHLHE40, ARMCX5-GPRASP2, CAV2, C1orf210, ANAPC11, ARL5B, AURKAIP1, CDKN1C, CAP1, CFH, BACH2, CAMK2G, CACTIN, CA10,
CASP9, ATPAF1, ACTN1, CFAP90, CHAC1, CCSER1, ADNP2, ACOT9, B3GAT2, CD46, ALDH6A1, BCL9, CENPE, C3orf52, ALG12, ANKRD33B, CDR2, AIPL1, AHDC1, BAK1, ANKRD9, CEP104, CALR, CDCA7L, CCNA2,
CCDC127, COQ8A, ALOX12B, ATP8B2, ADI1, AP4M1, BRPF1, BATF2, ANXA7, ARMCX2, BMPR1A, CDCA8, AAGAB, IFTAP, ANKRD34B, ASS1, CHFR, BBS4, CEP192, ABCF2, ACTR1A, ZNG1C, BHLHE22, CDKAL1, C9orf50,
CFAP300, BTNL8, CCDC39, ATG5, GOLM2, C5orf15, BKGD, AVPR2, ABHD11, CCND3, TSLIG2, ARFGAP3, C10orf95, ANKRD24, ALKBH1, AK1, CD55, CFAP52, AUH, ATP6V0C, BPHL, AOPEP, C8orf48, BCL2L11, ADAMTS19,
NAXE, CEACAM5, AIFM1, BLOC1S3, BCAR1, CECR7, BAZ1A, CENPT, ALG9, CCDC157, ABCA11P, ARHGAP5, BAGE3, C9orf85, ADCY8, FAAP20, FAAP24, ACHE, AMOTL1, ADAM32, ATP6V1E1, AXIN1, ASPM, BASP1, C2orf68,
BNIP1, ATP7B, CHEK1, CARD19, CEP295, ATAD2, ATP5MG, CCDC66, CCDC144A, AP2B1, ACCS, CHLSN, CCDC106, AP1AR, ABCB10, ANP32AP1, ATXN7L1, C1orf174, CDK2, CDC26, CGREF1, AMPD3, CENPBD1P, C5orf63, ASIC2,
ATP5F1C, CHD5, CEP164, BRIP1, ANKRD44, C2CD2L, BTF3L4, CFAP70, COXFA4L3, CFAP61, CDK1, ACAP1, ADAMTS1, ALOXE3, CFAP97, CCDC40, CD151, AP3S2, SLIRP-OT1, BAIAP2, ATP6V1H, B9D1, AP1B1, BEX1, CYREN,
BCL6, ALKBH5, APLP2, AKT2, AVPI1, TLE5, PCOTH, ARHGEF3, BMP6, CAB39L, TMEM267, ANAPC2, CEP250, ANKRD52, BHLHE41, LINC02913, BICDL2, MTRES1, CDRT15, CALCOCO1, ADPRS, C19orf53, AP1S3, CD109, SPMIP5,
CCDC120, ATP6V0E2, ARID5A, C2CD4D, CETN2, CDC6, BMI1, ARIH2, AGFG1, CENPF, CEP19, C20orf144, C11orf52, CDK7, ACTL6A, ASPH, CGB7, RAB5IF, CFL1P1, BUD13, ASIC1, BRWD1-AS1, AQP10, CEP97, ATRX,
AP1S1, ANXA11, CDKN2D, C1D, CDC14A, C19orf44, ADGRE2, ASB16-AS1, ACOT2, ATG14, ASF1A, CCDC122, AGTR1, BICDL1, ABHD15, CFAP161, ADAM10, ANKRD29, ART5, ANKRD36, GRK3, BAGE2, BAG5, AGBL5, ACADSB,
ALDOC, ARL14EP, CCNT2, CFAP410, CALCOCO2, EPCIP-AS1, CENPC, ARMC6, BLOC1S1, CCDC146, CETP, ATP5PO, BNIP2, SPACA9, FSAF1, CHDH, CHCHD6, CALML3, C1orf216, BMERB1, SPEM2, CCNO, ANKRD36B, ATF5, ABL1,
ATP5PB, DNAAF9, ABCD1, BIRC6, TEDC1, ADAMTS17, ADCY9, CLMB, BMP4, ARSA, ALOX15, AMIGO2, ATF7IP, BMS1P1, BTN1A1, ADAP2, ABCG4, ATP13A3, ACKR3, DEPP1, C1orf122, CGGBP1, CDK18, CFAP206, ANKRD13A,
RTRAF, ANKRD46, PHAF1, ACTBL2, AMT, CDR2L, CBLC, BCL2L14, ANAPC4, CDK11A, ATG13, AQP11, BTN2A3P, DMAC2L, CD99L2, AQP12B, ASIC4, ANKRD30A, CAMK2N1, CAMK2N2, ATP6V1C1, C14orf39, ARL1, CAPN7, ABCA5,
CEBPB, C1orf50, BCL9L, CDK5RAP1, CDC25A, DEMA1, C2orf76, AHNAK2, B4GALT4, AQR, SPRING1, ACP1, CABLES2, CCDC174, ACKR1, BSG, BRIX1, ASGR2, AGA, BICD2, CBX1, CETN3, ACADM, CALHM2, BABAM2,
AFTPH, BCAS4, CCT7, PIERCE1, C5orf47, DIPK2A, ABTB2, ALDH3A1, CCDC89, ADCY3, CACNB3, CALCB, AFAP1, BTN2A1, CCDC12, BNC1, ARRDC2, AP3S1, A1BG, CCDC38, ATXN2, BRD9, BLOC1S2, CANX, AFG3L1P,
CDC20B, ANKRD37, CCDC110, CAMKK2, CCDC77, CDKN2B, ADRA1B, ATP6V0A2, ADIPOR2, CCNL2, ABCA10, CAMK2D, PPDPFL, CATSPERE, AGBL4, ABCA17P, LINC02908, C18orf54, ABCD3, ARFIP2, CD28, ANKRD13D, BLOC1S6, ANKRD50, ADCK2,
COQ8B, RMC1, C7orf57, CARD9, AMFR, CHAC2, ABCC1, CCDC25, DNAAF19, ASRGL1, ABHD17C, BDNF-AS, ADARB2-AS1, FAM174C, BTAF1, C17orf75, BBS2, ABLIM3, C11ORF48, ANKRD6, CCDC184, MIR1915HG, AGAP3, ADARB1, ARMH4,
ARHGAP19, CCDC121, ARHGAP21, ATL2, B4GALNT2, BOK, CAMTA2, ODAD3, CEP120, AMZ2P1, BMF, ARHGAP29, CDA, CERS4, ALG2, ADGRG2, CHAF1B, AGBL2, ANKZF1, RPP38-DT, CDC27, ARHGEF10L, ABI3BP, BRCA1, ARIH1,
BCAT2, AFAP1L1, C6orf52, ATP5F1B, BAG4, ATMIN, ANAPC15, ABCC3, ATP5F1A, AGPAT1, ANKRD20A11P, B3GLCT, ASZ1, ATP13A1, AKTIP, ARHGAP44, ANKMY2, AMZ1, CD180, APPL1, CHCHD3, ALMS1, CDKN2AIP, ADD1, AMACR,
SMIM29, BRPF3, BNIP5, AP3B2, ACTR3, ATP5MF, AP1M2, CAMSAP3, NDUFAF8, ASH2L, CEP85, CCNI, BOLA3, CDC123, ADM, ATP6V0B, BTBD6, CCNG1, CCSER2, B4GALT5, CEACAM19, NAXD, AGFG2, ADAT1, ALYREF,
ARFGEF1, ABCB7, CDK17, BORCS6, ARL4A, ARRB2, CHCHD10, ATP6AP1, CHCHD4, YWHAH-AS1, CD244, ZFTA, CASP3, ADSL, AP4S1, ACSS1, CCDC186, ARFRP1, CCNG2, ABCC2, ACBD3, C8orf82, ANKRD19P, ANKRD28, ASPDH,
ANKRD11, CDC42EP5, ACVR1, ABCC5, BCL3, AGPAT3, AARD, ASCC1, C19orf81, BPIFB6, MTRFR, ALDH3A2, ADNP, BTG3, CEP135, ABHD5, BRWD1, ANOS1, CCNDBP1, CCNB2, AFMID, ATP5F1E, HDIP1, ADPRHL1, AKIRIN2,
AP5S1, CCT5, APRT, CH25H, AMOTL2, ARHGAP18, B3GNT5, AANAT, ARHGEF26-AS1, ADAM22, CENPN, AUNIP, BRD7P3, TRIR, C3orf62, CCR10, BCLAF1, BSN-DT, ATG4A, AP2A1, BIRC3, ASMT, CCDC82, ARID5B, CDC42BPB,
MRNIP, CCDC144NL, ARL6, ACP2, AMZ2, C1GALT1, ARGLU1, CBLB, ARHGEF39, AZGP1, CCDC78, BHLHA9, BTG1, CCNJ, CACNA2D1, HROB, CRYBG2, CARD10, LINC02870, AOX1, ARHGEF28, BICD1, CDC42EP1, CCT6B, C19orf33,
CBX3P2, ANKRD18A, VPS50, ASNSD1, AURKA, CDC73, ADH5, BDP1, DORIP1, BUB3, ATR, RTL10, ATF6B, ARV1, AREG, CBX3, ARHGAP11A, ACSL1, ARL3, CENPI, BOP1, ATP6V1D, ADRA1A, BLVRB, SEPTIN4,
ADGRB2, MCUB, CACNA1S, CASZ1, TEX56P, CCDC102A, ABCA2, CEP89, AP1M1, ABHD10, C19orf47, ADAMTSL3, ATG2B, BCL2L1, CFAP53, ATG4C, ADAT3, CCT4, C18orf32, AZIN1, BBIP1, METTL26, BYSL, ABCA3, CEACAM8,
CD59, CCDC69, LINC02877, CENPK, CEP170B, CDC37, TRAPPC14, AACS, CCDC171, AP2M1, CC2D1B, AMIGO3, BMP2K, CD160, CAPN8, ATF6, B4GALNT4, CADPS, B3GNT9, ARSJ, ARHGEF19, BTNL3, BECN1, ARL8B, S1PR3,
ATP1B3, ATP8B3, CCDC87, ADAMTS9-AS2, C19orf12, AQP3, ATG101, C14orf132, BCDIN3D, BARX2, BMS1, CEP112, ASCC2, ANKRD34C, PRXL2C, ACSM5, LTAP1, BCKDHA, ATAD3B, CCDC51, CCZ1, ADIRF, CCDC85C, ANGEL2, AGTRAP,
BRAP, FAM241B, ADPRM, CCT8L2, AK9, CHD7, ATF1, CDKL1, CASKIN2, ANKAR, AP1G2, ADAMTSL4, BAIAP2L1, SELENOH, PALM2AKAP2, ALDH1A3, CASK, BEX5, BRAT1, IL40, CCSAP, BCL6B, CGN, ODAD1, CDCA2,
CDC42EP3, C2CD4A, ACSF2, CCDC167, ARID4A, CASP7, ARHGAP1, CD300E, ACY1, ATXN3, ARHGEF10, CARD8, BCS1L, ALDH1L2, CACNB1, BOC, ASB8, CFAP43, ADGRG6, ALOX15B, BBS9, CDCA7, CCND1, C14orf119, ARMH3,
LY6S-AS1, CDC42BPG, IRX2-DT, BRICD5, ADGRL1, ARPC1B, BAG2, APPBP2, ATG4B, CDNF, AIMP1, CEP44, ARHGEF1, ANKRD31, CELA2A, ARPC5L, CCDC18, AKR1A1, CDC37L1, ATXN7L2, BSN, C8orf44-SGK3, A4GALT, LINC01621, AGBL3,
ASB1, C22orf46P, C1QL1, C8orf34, ATG16L2, C2CD5, CAPZB, ACTR3B, CHD9, CES2, CD300LD, BLNK, CENPA, ADRA2C, CBX2, CEMIP, CBFA2T2, ANKRD10, ANO8, TWNK, APLN, CDK19, ARL11, LINC02875, PRMT2IP,
RUSF1, AIG1, AGPAT2, CERS3, ATP8A2, CFAP57, ALX1, ASB7, ABCC8, BMP1, CFD, ABHD14A, ARMCX6, AGK, BANP, B3GNT4, ATXN1L, ARRDC1-AS1, B4GALT2, CHCHD1, ARHGEF12, BAHD1, ATF4, VMA22, ACTB,
SHFL, ARPC1A, C8orf58, ACTL7A, C1GALT1C1, CCNC, CDIPT, CENATAC, AKT1S1, CERS1, ACTL10, CFL1, RMP64, C20orf203, C11orf65, ACSL3, BCKDHB, ABHD13, CENPL, C3orf70, ACADS, CYBC1, ACOT1, AGGF1, ATP5F1D,
AHSA1, ACOX1, MYG1, BET1L, ADGRF2P, CIMIP6, BRD7, ARHGDIA, APTX, AIDA, AKIRIN1, ARHGEF11, B3GALNT2, ATXN7L3, CD2AP, ARID4B, BRD3, WDCP, CD302, ARMC1, ABCE1, ACTR10, AMER2, CGRRF1, JHY,
CBARP, MAB21L4, ATP12A, BDKRB2, CAPNS1, ANKFY1, BUB1B, ACAD8, CDK5R1, ATP2A1, AURKC, CELF6, C8orf33, CCDC181, ANKFN1, CBLL1, CEP55, LINC02872, BCAS1, ACBD6, ARHGAP26, ATP7A, MEIOC, AGO1, ARL6IP6,
ASB3, ADIPOR1, B4GALT1, AHR, BCL2L12, ANXA5, CEND1, CACNA1G, C12orf60, ARHGEF26, ACTN4, ABHD2, ALKBH4, C1QL4, C5orf22, APOL2, AADAT, CDYL2, CBLN4, CCNE2, ACAD10, BEX4, POLR1G, CCS, AP1S2,
ATP5MC1, APEX2, ADO, APOBEC3C, ABHD17A, FIRRM, ATP6V0A1, HDHD5-AS1, BMAL1, AHSA2P, ANG, AIRIM, BRF1, BCL2, ANAPC7, C3orf18, ARL5A, CELA2B, ADSS1, ALG11, BOLA2, AMOT, CACNA1F, CALM2, ANGPTL4,
ACY3, ASXL2, BAD, AKAP13, ANP32E, CENPP, C2orf69, CCDC88C, PKD1L1-AS1, ARHGAP8, ANKRD34A, ANKRD42, CARS2, CCDC137, ACACA, CENPH, ACP6, CDK20, APOM, CDK11B, BOK-AS1, CFAP210, AHCTF1, ARF3, CDC34,
AASDHPPT, ARPC3, AMN1, ATP1B2, CDC23, BCRP2, AGAP1, CDK4, AUP1, ANKRD63, ARMCX5, C16orf46, BCL2L13, CCER1, AAAS, BABAM1, AGRN, AKR7A3, ACTRT3, BRMS1L, CD82, ANKMY1, ARHGEF2, BLOC1S5, AXIN2,
CDH24, ADAM9, CCK, CDC42SE2, CCDC7, BORA, AGTPBP1, CDC25C, C5orf34, BMP8B, COA8, ALDH7A1, AP3M1, AZU1, ANKRD20A5P, BIVM, BAZ1B, ARFGAP1, C1QTNF6, AK8, ABCB9, ODAD2, ANO6, ACOT4, CATSPER2,
CD14, CELSR1, CZIB, BCL2L2-PABPN1, ASPHD2, CD164, ATF7IP2, ARMC9, CAPRIN1, ALG14, CCDC34, CATSPERG, BTC, AKAP10, BCAP29, CHCHD7, C6orf62, ARL16, CEP95, CHD4, ATRAID, BCCIP, ATXN2L, BMAL2, NOPCHAP1,
ALDH1B1, CC2D2B, ARK2N, CFAP20DC, CDT1, C9orf163, CSTPP1, CCDC73, AAMDC, C5orf52, BCAS3, ATP9B, CHAMP1, CALM3, ARPC4, CADM4, ZNF22-AS1, CEMP1, MOSMO, AGR2, RIMOC1, ALDH9A1, CDH12, ANKS1B, SAMTOR,
C10orf53, ARL6IP4, ATP8B1, CCDC88A, ATP2A3, CAP2, AKT1, DNAAF8, ATXN1, AKAP5, ACLY, EPOP, ACAD9, AVPR1B, CBR3, CDKN3, CAD, ATP5MC3, ABCB6, ACOX3, C1orf56, BANF2, CCDC71, CCDC32, CDAN1,
ACSF3, AGAP2, CEP131, ATP11B, ADAT2, AURKB, BCAS2, ARMC3, CALB1, BPGM, AP2A2, CAMLG, HIKESHI, CAB39, CCT2, GON7, ADAMTS15, DRC12, CA5BP1, ARF4, CDCA3, CAPZA1, ANKRD30BP2, ARL15, ASF1B,
ARMC5, ANKRD13C, DMAC2, C6orf120, CCDC148, ACVR2A, ACSS2, C11orf58, ASTE1, SNHG32, RBIS, ARID1A, BBS5, CASP2, ATG12, CD99P1, CCNH, CCDC93, CD81, BZW1, AGO2, CEBPG, CCNJL, BCL7C, ATP1A1,
CCNT1, ANKRD45, A1BG-AS1, CAPN15, ALKBH8, CCT8, APEX1, BID, C1orf220, ANKRD18B, ARL4C, CABLES1, ADGRE5, API5, ARRDC1, BBOF1, CCNK, C1orf198, AKAP9, AK3, CASC3, AP4E1, DCPH1, CCDC28A, ABAT,
ASTL, C11orf68, ACD, CDCA4, BIN3, CFAP97D1, ASL, C12orf75, CCDC68, AHCYL1, CD320, C9orf152, CCT3, CABIN1, YJU2B, CDK3, BNIP3, AK2, ALKBH7, ATOH1, ACAD11, C7orf25, CCDC85B, CASC2, CA8,
BBS7, B3GNT3, BRSK2, CC2D1A, ARF6, CENPQ, BEND3, CATSPER2P1, CCAR2, CACNA2D2, CEP57L1, ADAM15, ALCAM, CADM3, AFF1, C14orf93, CENPM, BBC3, CDKL4, AIF1L, CHD6, ADAMTS9, ANKRD36BP2, CASD1, ANKRD54,
B4GALT6, CHD1L, ARID2, CD164L2, CDKN2B-AS1, AP3B1, CALM1, CEP152, CACNA1H, C4orf33, HPF1, CASP8AP2, CDH10, C19orf48P, ATL1, ACBD4, C15orf61, BRINP3, ABCC13, ATAD5, BAGE4, CEP63, BLOC1S4, MIX23, CALR3,
CACFD1, ACVR1C, ABLIM2, ARHGEF40, ASCL1, CERKL, ARG2, CAPN9, ARSK, C10orf67, B2M, ABCA7, CEP162, CERS5, ARID1B, ABHD16B, BPNT1, CEP41, ANKH, SVBP, TMEM268, ATXN10, ARHGAP12, BET1, CBL,
EMSY, CDC25B, CCDC126, CCDC185, CD8A, CCDC43, PAK6-AS1, ARFGEF3, ARL13B, CELSR3, C17orf107, ARL2-SNX15, BACE2, ATL3, CATSPER1, ARPP19, C6orf141, CBR4, ATG2A, ACOT13, CDK16, BBS12, C12orf57, CCDC71L, CDON,
KYAT1, ADRA2B, ACYP2, ANXA9, CACUL1, ABHD14B, ALKBH2, ABHD12, BTBD3, ARPC5, AVEN, MTNAP1, ACTG1, CCNA1, AZI2, CDKN1B, CDK12, BRF2, PAXX, ACADL, B3GALT6, ANKS3, TIMM29, PGCKA1, BRME1,
CCDC112, ANAPC5, CACYBP, CFAP69, ARSD, CCDC86, ACOT7, BAGE, CALCR, STPG3, BAGE5, C17orf58, ARMC7, CDKN2C, CCZ1B, ARHGAP5-AS1, CFAP276, C8orf76, CARNMT1, BTRC, BEND6, APMAP, ACRBP, CDH3, AIMP2,
APOE, ACSL4, GPAT4, CDCA5, FNDC11, CELSR2, B3GNT7, ATP2B4, ADCY4, BACE1, C21orf91, AP3M2, BCR, ARHGEF18, ATP5IF1, ATXN7L3B, ABCB8, ACO1, SGF29, ATAD1, CATSPERD, ALG13, CDC42, ALS2CL, ODR4,
ALG6, YJU2, CASR, AARS2, ASB13, SLF1, B9D2, ASAP3, CCDC22, TOP6BL, DNAI7, BRI3, CBX6, ABHD1, ADAM21P1, NCBP3, ANKS6, BTBD10, APEH, CCDC138, BOD1, BATF, AP2S1, APH1A, ABCG2,
AK4, CCPG1, ACAP3, BTBD2, AGL, ARNT2, BANF1, CCDC163, CBX8, CERS6, ERG28, ALAD, C2orf42, BMP8A, BLZF1, CDK6, CD9, B3GALT5-AS1, CCDC57, CHAF1A, CAMK2B, TEDC2, ADGRL2, ACADVL, CENPO,
ANKRD35, C1orf21, CDADC1, CAND1, CDK5RAP3, ATP2C2, ATP13A2, AZIN2, C16orf89, CADM2, ARHGAP42, CBS, ATP6V1E2, BRD4, ARRDC3, BTBD7, CCDC28B, BAZ2B, CCDC144BP, B3GALNT1, APOBEC3B, B3GNT2, ABCA1, ANO10, ACER2,
ADGRF4, ALPG, GATD3, ADORA2B, CD47, CEP15, C5orf24, CEBPA, ASXL1, CDC5L, ACTN3, AHCYL2, NOCT, UQCC6, ART1, CCNB1, CCDC50, ZNG1A, BCL10, ARMC10, CCDC124, ATP1A1-AS1, BBX, ATP6V1F, AKAP7,
CCAR1, ANKIB1, CA13, BCAR3, ZNG1B, ARSB, ATP5ME, ALG10B, BHLHE23, ILRUN, ARPC4-TTLL3, CCNYL1, CDHR3, ARID3B, ATP1A3, CD33, C22orf23, CAHM, CCDC62, BRI3BP, ARAP1, CDK9, ARRB1, ANO2, ATOX1,
ANKS1A, ATG9A, CDC42BPA, FREY1, CALU, CD1E, CCDC160, B4GALT3, C1orf159, CD58, CFAP45, CFAP298, C18ORF21, BPIFB1, CADPS2, ALDH5A1, BRWD3, BAX, ALG8, MISO1, ACAT2, ATIC, ACSS3, ATP6V1A, AGRP,
ACYP1, ATRIP, ACBD5, AGR3, ADPGK, TSPOAP1, ABCD4, CEP57, CEBPZ, ATP6V1B1, BOLA2B, ASPSCR1, ASIC3, CDK5R2, ABHD6, CFAP263, ADRA2A, ASNS, CENPV, AKAP11, CCNL1, AP1G1, BRMS1, ARHGAP17, ZNG1E,
BUB1, LIAT1, ANKRD13B, ATPAF2, CHD1, CDK5RAP2, BCL7A, CCDC85A, CCDC169, AOC4P, FAM241A, CEP126, ACTRT2, BSPRY, CAPN10, CARINH, CBY1, ADGRF3, BARHL1, ATP11A, BCL7B, GET3, ABHD4, AARS1, CCDC61,
BTBD19, ATP9A, PGGHG, BORCS7, ACAA2, C21orf58, ADAMTSL5, AAK1, AKR7L, CACNG4, ARHGAP19-SLIT1, C22orf39, CASC15, BAIAP3, B3GNT1, CCDC83, AHNAK, C15orf40, ANP32A, INAVA, AAMP, ARSG, REX1BD, CBY3, C2orf15,
CDPF1, AKAP17A, SPMAP1, ADRM1, ACER3, NKAPD1, C11orf24, APBB3, CAMKV, CCDC74B, CDK8, APBA3, BOLA1, APPL2, C2CD3, ARHGAP4, XTBD1, CAAP1, CENPU, BBS1, APAF1, BTBD9, ARCN1, CPLANE1, CCDC134,
ATP1B1, APC, AGAP11, CEP70, C9orf78, C8G, ABL2, CBR1, ADPRH, AS3MT, CDKN2A, FYB2, BCKDK, BLOC1S5-TXNDC5, CDS1, BROX, BACC1, CEP78, CELP, CPAP, KNL1, C9orf72, AP5Z1, ARID3A, ACTA2,
CFAP20, CARM1, ANKRD12, BTBD8, CFAP58, CBX5, AARSD1, CCNE1, ALDOA, ITPRID1, ADCY1, ARL2, BRINP2, CGNL1, CAV1, ALKBH3, ARL8A, AGMAT, BIRC5, CAMSAP2, CFL2, CEPT1, CCDC90B, ATRN, BCAM,
ABCG1, CDC45, BRD8, CAPRIN2, AKR1E2, AMDHD2, BEST1, BOLA3-DT, PEX39, ADCK5, BUD31, B4GALT7, CAPN13, ASAH2B, SPINDOC, CD300C, CAMKK1, BZW2, CHD2, CACNA1D, CD63, CFAP184, CA2, ATP5F1EP2, C1orf53,
CFAP68, C9orf40, FERRY3, B3GNT8, CETN4P, ALKBH6, CDC20, AVPR1A, CD2BP2, CA11, BAMBI, AIP, BCL11B, BRINP1, CBX4, ARC, AMIGO1, APIP, CCDC47, ATAD3A, BNIP3L, ATAD2B, CCP110, AGPAT5, GRK2,
ALOX12P2, CD274, TEX55, AIFM2, CFAP44, C16orf95, C1QC, ARL4D, C6orf89, CCDC80, CAPZA2, CAT, AR, ARID3C, CELF1, BIK, ADSS2, ADGRG1, ABCC4, CARF, ANGEL1, CA3, C5AR2, ANO9, ACAP2,
ATP6V1B2, C1orf35, ANAPC10, CFAP119, CD276, CCDC102B, ACVR2B, MAPDA, CELF4, MACIR, ANKRA2, BCOR, CDK2AP1, ASAH1, RNF32-DT, CHD3, ATP8A1, AKAP1, C1QBP, VPS35L, ANKRD40, C6orf132, CCDC170, ARAP2, CDC7,
BPTF, BSDC1, CEBPD, CENPS, CDK2AP2, ARHGEF17, ARHGDIG, B3GAT3, INTS13, ADGRA3, ATP6V1G1, ARMC8, ACIN1, FAAP100, BLM, ANKLE2, C8orf44, ARF1, ABT1, ACAA1, AEBP2, C4orf36, CDKL5, CCT6A3P, AMD1,
CCRL2, ADK, ALDH18A1, CCT6A2P, CCT6A, C19orf25, BCL2L2, RIOX1, APH1B, BTN2A2, ATP11AUN, BBLN, CFLAR, AJUBA, AGO4, ATP6V0E1, ANXA4, CDH18, ANTXR2, BARD1, ALG5, CDKL3, CEP350, BRCA2, BLOC1S1-RDH5,
CCNI2, CCDC9, SNHG28, WASHC3, CDC14B, AATF, ANTXR1, BTF3, CAMK1, CFHR2, CLBA1, BAG1, APBA1, ASB16, AADAC, B3GALT4, CFAP418, CBLN3, C17orf100, AKR7A2, CCDC169-SOHLH2, APBB2, ADHFE1, CHEK2, CASP8,
CDIN1, ARVCF, AHI1, ARHGEF25, APLF, CDK5, BORCS7-ASMT, ALDH4A1, ABRACL, BMPR2, ABTB3, ASB6, ACTMAP, ADAMTSL2, CCDC74A, AFG3L2, LINC02897, BPIFB2, CENPB, ARNT, BSCL2, ANLN, HAPSTR1, BLCAP, APOOL,
ANKHD1, AKAP8L, ATP6AP2, CD7, ARHGEF15, BTBD1, CCDC15, C19orf73, ARHGAP33, ACTR3C, ANKRD18DP, CAPS, ANAPC1, ARPC2, CDC16, CDH1, ARFGAP2, BIRC2, APOO, ALG10, ANP32B, AASDH, CCM2, ANKRD16, AP3D1,
AAA1, ARPIN-AP3S2, AGO3, AGER, ARMH1, CHERP, CEP76, ARRDC4, CCDC150, ASPHD1, CCDC42, ARHGAP24, CA12, C3orf80, C10orf88, CDV3, CHD8, ATP5MF-PTCD1, C1orf74, ASTN2, ANK3, RLIG1, CCDC175, ANKRD39, ATP5PF,
CANT1, ALS2, CDIP1, ACKR2, CCDC159, AASS, QTGAL, BTD, SPOUT1, ATP6V1G2, C9orf43, CRYBG1
